# pathogenesis

Organism: Homo sapiens
Source: Harmonizome dataset GeneRIF Biological Term Annotations
Set type: biological term
Association: gene-biological term associations from literature-supported statements describing functions of genes
Measurement: association by literature curation

The set of specific processes that generate the ability of an organism to cause disease in another. (Gene Ontology, GO_0009405)

Genes (2339):
UNC93A, PLTP, TGM2, SRF, DKK3, TCF7L2, CTSC, CR1, ETV6, TPI1, ABCG8, CEBPA, TNFRSF8, CDKAL1, DLC1, PEPD, CASP9, RIPK2, NDRG1, CACNA1H, OPA1, FABP2, DCN, H19, TIMP2,
PDS5A, AGTR2, SMUG1, SRSF3, WARS1, GNAQ, RNASE2, FOXM1, F5, CYP1A2, BIK, SP1, RAP1A, GJA1, UBE2Q2, DENND1A, MYC, ARPC2, PPP3CA, KLF5, HNRNPC, MIR21, CALCRL, ING1, SLC2A10,
FTO, ITPR3, FBXW7, NEFL, S100A4, SCN1A, SMC3, EMP2, SIRT2, CPD, PRM2, TNFSF4, ATP2A3, CCR3, ID2, CUL4B, PKP2, ADAM8, PCBP1, SELENON, CDC6, MAD1L1, VWF, MIR26B, CDKN1C,
TNFSF12, EGFR, WNT2, WNK2, CACNA1C, PUS1, GNRHR, BACH1, MUTYH, CCL22, VCP, GHRL, MAP3K7, COL7A1, SFRP2, SLC22A17, NEDD4, LEPQTL1, PTCH1, CHI3L1, HMGA2, NBN, DMBT1, ESCO2, YEATS4,
CLDN5, SLC1A2, SF3B1, HDAC3, H1-3, CFH, DMP1, IRAK1, DVL1, DNMT3B, IGFBP2, TPH2, RPS6KA2, CD200, HLA-E, SLCO5A1, STEAP4, NES, PPARG, ABCC6, SLC9A1, TPT1, MT-TI, CD247, KRT86,
IL15, ARRB2, NPSR1, SFRP5, MIR222, CTNNB1, CCND3, C4B, CCR1, RAC1, GAD2, PCA3, CEBPB, LUM, PHLPP1, EGR1, CHRNA7, CASP3, CDC25B, TXN, CD86, SLC23A1, MIR203A, ITGB2, KRIT1,
TNFSF14, ALAS1, LGALS9, ADH4, RAB27B, CD19, SLC1A1, GRIN3B, GRIA2, CYP2B6, SOX7, PHF1, CD84, PPP3CC, FGL2, KCNK18, TNFRSF10D, ATP2C1, APOC1, IDO2, BACE1, SUFU, MAML2, TWIST1, PRKCB,
ACTL6A, UCN, SBK1, COMT, IL1RAP, ANGPT1, IFNAR1, EIF2AK2, ABCE1, TNFRSF12A, CCKAR, APOBEC3C, GIGYF2, PSEN2, DDR1, MALT1, IL2RB, IL17RA, KCNMA1, POU5F1, C1GALT1C1, AVPR2, ADH1B, CXCR3, IL9,
F13A1, NUMB, FYN, HLA-DPB1, EFEMP1, DDX42, TXNIP, PYCARD, LDLR, CARD14, XRCC1, GABRB3, NAB1, ITGA2B, MIR195, H1-5, BMPR1B, PHF2, DAOA, NOS3, C2, PRKAR1A, TSLP, CSPG4, ADD1,
RBL2, BMP7, PRKCG, GH1, SPHK1, NR5A2, ADA, SMC2, BSND, SYN3, TRPM2, TMSB4X, IREB2, PTGS2, COL2A1, TLR6, PHF6, LSAMP, ARX, TRPC6, TINF2, CDC73, CXCR1, KLF8, MIR103A1,
MIR199B, KIR3DL2, RGN, KRT18, SPG11, NAT2, TGFBR2, LGALS13, ATP1B2, PDLIM2, GHR, LPAR1, CTTN, ILK, EPOR, IL13RA2, CRHR1, RASSF5, PRDX5, LTF, GIP, NGF, SIVA1, KL, MYH9,
HOXB2, IL10RB, HTR2C, ASPH, CXCL10, TREM1, ACKR1, TOR1A, KCNQ1, RARB, EPHB1, DNAI1, KIF11, TNFRSF11B, GATA6, MX1, APOB, HDAC7, PTGES, FOS, ATRX, TNFRSF21, FCER2, SPECC1L, ELN,
LBP, INA, CD44, MIR571, KIF5A, SORCS1, ABI3, MIF, BAX, IQGAP1, TAF15, MIR29A, SNCA, LMNA, NDP, IDH1, MCPH1, HTR3A, HUWE1, DRD5, SREBF2, ITGA1, PAX5, CREB1, SRRM4,
PPARGC1A, PRG2, STUB1, CATSPER1, VAV3, MCM5, IL6, PPP1R13B, ELAVL4, KRT8, CRYBA4, SLC26A3, MIR655, KIF21B, HADH, RO60, AVP, B3GAT1, CCNB1, CHN1, CCL5, TOLLIP, AQP4, SPAST, NR1H4,
KDM6B, SERPINA12, HDAC8, CDH3, SFTPC, PON2, EGLN3, TMC8, CTSB, MED15, CHST6, PAK1, MIR20A, HLA-A, PTK2B, DLL4, LYRM4, IFNL3, TBX1, FXYD1, HAVCR1, THBS1, TP63, NUCB2, RRAS,
PROP1, STK11, REST, PRSS1, FLT1, GAEC1, CLCA1, TNFSF11, VIPR1, CELF1, MDK, GRM8, PARP1, H1-4, FASN, CP, ZIC1, CUL5, CDK5R1, DKK4, ASIC1, MMP7, ODAM, ICOS, RB1,
HSPA1A, VAC14, IL1RN, LPAR2, CXCL13, CDH1, E2F5, BMP2K, CCKBR, ST6GALNAC2, HIPK2, PPIA, GJA5, SLPI, MIR424, NFIB, MIR181A2, SDHC, SOS1, NEIL1, WNT5B, IL2RG, BRCA2, WNK3, HPS3,
CALB2, ADAMTS13, HTR2A, CYP2R1, IL22, GCA, KCNJ5, SGK1, GMNN, AURKA, BGN, KBTBD13, CYP26C1, MIRLET7A1, MIR29B1, TRPC3, ATOH7, PLAG1, FCGR2A, RRM2B, ABCF2, IL12A, CLU, TUBA1B, CCL4,
SCN1B, SPINK1, GLUL, MUC5AC, NPPA, ZMPSTE24, PCNA, SELE, ATP7B, TCL1A, LHPP, S100A9, APOA4, CCL20, FPR2, NQO1, IL13RA1, SAG, THRB, MEFV, WRN, FOXC2, TNFRSF10A, SAA@, F2R,
HLA-DRA, DDR2, REN, IL19, P2RX4, CYP24A1, CD24, CHRFAM7A, PHOX2B, BIRC7, ALS2, POU2F2, CILP, CDK5, CD47, CHIA, MMS19, CFP, CADM1, ITGA6, MPL, GRK4, SLC35A3, NOL3, POU2AF3,
SLC25A12, SPINT1, PRDX3, HTR3C, UCN2, KCNQ2, ELK1, DHRS3, IGES, NREP, PROCR, LIPH, NCOA3, CAPN2, GDF2, LTBR, PHC1, CASP1, VEGFA, NID1, FBN1, UNC13A, GATD3, PPP2CA, DSPP,
ADRB1, MN1, KLRK1, COLCA1, GGT1, NACC1, IL1RAPL1, PTN, STMN1, HR, FOXC1, MBL3P, MIR106B, BIRC2, NPM1, DNM1L, CSF2, CITED2, OSM, SORBS1, PRODH, PTTG1, BCL2L12, PTMA, ARID1B,
S100A11, MIR9-1, GSK3B, SMAD9, BCAM, GJB6, PACRG, SLC39A4, ANTXR1, MSX2, AQP8, TET2, SELPLG, SLC17A6, NOS2, ITGB8, TIMD4, KRT10, CD55, CD22, APLN, POR, WASHC5, IGF2BP3, P2RX7,
IGF1, KCNE2, PLP1, GAB2, GRIN1, RALBP1, MIR206, UHRF1, KIR2DL3, RARRES2, CFHR5, GP1BA, MIR34B, REG4, ALMS1, SLC3A2, FGF2, PGC, HAND1, PCLAF, CHD1L, TRAF6, GRIN2D, MME, BPIFB1,
PAPPA, CISH, CRP, SERPINB1, MAOB, P2RY12, TLR3, KIF1B, CRYAA, DLX5, ABL1, NAGA, NLGN3, MYO9B, PROX1, IL34, BEX1, CASP8AP2, KCND3, RFC3, NR0B2, DUSP3, MC3R, TMEM43, NRG1,
GNMT, UBE2I, SNAPIN, FBXO7, TACR2, PRF1, UNC13B, PTH, CRH, SPI1, CALR, FABP4, EGR3, SDC4, KIR3DS1, FGFR3, CDK6, TRIM37, IL33R, CASP14, KIR2DS2, CD74, FAF1, DDAH1, TFF1,
TRB, C3, HLA-DQB1, RASSF1, VCL, STON2, FOXP2, HCAR2, TIMP1, MIR126, HLA-DRB5, FERMT2, MIR214, MIR103B1, FSHR, COL17A1, IL18R1, TNFAIP3, PBRM1, SLC11A2, AREG, HEXB, MIR920, IGFBP4, ADIPOR2,
HNRNPA1, GJB4, HSF1, PER2, SF1, ERN1, CITED1, TBP, FABP3, COL4A5, CUL4A, TGFBR3, ATG16L1, MYLK2, TSC2, RASSF2, ACKR3, SFTPD, ESR2, CIB1, MIR103A2, FEM1B, NAB2, HTT, SLC10A2,
FOXL2, CASP4, TRMT10A, OLR1, HCN4, MT-TL1, ZMYND10, XAF1, B4GALT2, MIR652, BRCA1, LEPR, ID3, MPO, DDAH2, NLRP1, MIR200C, SALL4, IRF6, SLC25A13, HTR1B, MIR204, GATA1, ASPM, C5AR1,
TREX1, ASIC3, UBQLN1, MYCL, HSPA2, EZH2, KCNJ11, SH2B3, TNFSF15, SNCAIP, CCR5, MGP, CCL28, C9orf72, CALCA, EPHX1, INSL3, DMD, CACNA1A, KCNA5, COMP, NPAS3, CDKN2B, LIMK1, CCL27,
CTSL, HDGF, VSX1, S100A7, SEMA3A, TRIM28, HSD11B1, GGA3, RORA, MIR10B, CASR, RELN, BTBD10, CHRM3, CXCL8, HES1, TSC1, PAX2, ACLY, VSIG4, SLC34A2, IL27, RNF41, MKI67, RAB39B,
ARMS2, CHUK, ADAM17, TTN, FOXO1, RNR2, UCP2, GALNT7, IGKC, NUCLEOLIN, CRYAB, SRXN1, LBR, ALOX15, CYP2J2, IL21R, NPR1, NOTCH1, UBE3A, CEBPD, OPRM1, CKB, WWOX, ACP5, MIR650,
SNCB, AKR1C3, WNT1, TGFB1, SMARCB1, DUX4, OAZ1, NR1D1, SULF1, IL1B, MMP2, IFIH1, GHSR, CBFA2T3, CD81, DEFB104B, UTS2, EZR, NFKBIL1, NOTCH3, GGA1, NR0B1, TNFRSF25, TCAP, THRA,
KCNN3, HMGB1, NFKB1, TSPYL1, ERBB4, EDN1, MT-ND1, PDGFRA, SMAD4, POLG2, LORICRIN, MIR133A1, LCE3C, MFGE8, NR1H3, TNFRSF4, WT1, COL11A1, IL6R, PLG, U2AF1, XRCC6, PRTG, RPGRIP1, CARD16,
CPT1C, FCGR3A, MIR15A, DTNBP1, ZFP28, EMCN, AP3M1, HAND2, RXRA, ATF5, SMURF1, CCHCR1, COCH, CRYM, JAGN1, CXCL5, PRKAA1, CST6, PRLHR, MIR128-1, NR1I2, SLC22A3, ZFP36L2, UCHL1, GYPA,
CHGA, MAPK14, SPOP, VENTX, CD82, AIF1, ADAM12, SOCS3, POGLUT1, SLC7A1, TLR1, CD69, IGF2R, STIL, CCM2, MIR200B, OSBP2, NR3C1, SKOR1, HOXA11, HNF1B, PTPN22, PPP1R9B, APP, DOP1B,
EDNRB, HAPLN1, OBSCN, GRN, STAT2, TSPO, PTPN13, LRP5, FAP, ABCB4, USH1G, HSPA1B, GPR143, NOTCH2, PLK2, MAP1LC3A, ALDH3B1, MT-TM, SDK1, CYP26A1, EDNRA, CYLD, SMAD7, NKX2-3, DORIP1,
NLRP3, MIR212, BCAT1, MIR221, TNFRSF17, JUP, CD27, KRT74, IGH, RGL2, PTPN2, NBAS, MMP1, IFNW1, CIAPIN1, EIF2AK3, APOBEC3A, COPS5, PRLR, RPLP0, MAPK8IP1, CHRM1, ANXA1, TRIP10, CCND1,
SAA1, IKZF1, SSTR2, TTBK1, CD38, KDM4B, TANK, ACADS, DIABLO, GZMB, ART3, TFAP2C, BTLA, IDH2, TSC22D3, NEFH, PDPN, DUSP6, NCAM1, HSF4, MGAT5, ALCAM, ADRA2C, ACTA2, TP53,
SERPINB9, MXI1, CYGB, KIF21A, CYP11B2, AGAP2, TRPV5, SLC7A7, MYOC, RNASE3, IL17A, DLG4, HIF1A, ADORA2A, HPGD, PML, ATXN7, TPR, FZD4, TFB1M, PSENEN, PHF8, IQGAP2, NPHS1, CCL26,
CD99, PLAUR, EPX, FCGR2B, CNR2, HLA-DQA1, MIR122, GNAS, CX3CL1, HNRNPA2B1, LRP1, KCNJ8, CHEK1, CD34, COL5A1, LIG4, TRIM21, FEM1A, CFLAR, SST, MRE11, MIR296, SUMO1, ANKRD1, APEX1,
RORC, PRDX2, CXCL16, MACROH2A1, KRT16, F2RL1, AZGP1, CCL19, LDB3, CD14, NGFR, ING5, RARA, BSG, IFN1@, TBATA, SFRP4, BCL2, XCL1, MFN2, STAT1, KIT, KCNQ3, MYH2, RAP1B,
AIPL1, LAMP3, CBL, BRAF, ADCY10, CD244, MIR22, PON1, ESR1, CSGALNACT1, NEXN, LGALS1, USP44, CX3CR1, SLC6A4, LEF1, CDKN2A, FGA, HLA-DMB, ZNF214, EGLN2, NCF1, MIR155, RS1, VCAM1,
FLT4, BTNL2, CASP6, DES, CD28, GSTT1, HSPB1, FHIT, POSTN, CBX4, KLF7, JADE1, MC4R, ERAP1, GABRG2, SMAD1, PVT1, NRXN1, SOD1, UNG, ARID1A, NUAK2, TARDBP, TNC, HFE,
CDKN1A, SHBG, WWP1, PRKCZ, TFR2, ABCB1, S1PR1, CCL13, TACC2, NPS, LGR4, SOD3, SYK, TTR, SOCS1, ALOX5AP, FH, IL21, BCL11B, ALOX12B, IL33, A2M, BTG1, DISC2, CD276,
FST, RUNX3, CBX5, GSTP1, DBN1, FSCN1, CDT1, FAM120C, PRDM12, AKNA, CCR4, SIM2, DDX3X, FTL, MAP3K5, LRRK2, AQP2, HSPA8, VCAN, TFF2, CDKN1B, DAZAP2, PRDM1, BAALC, IRS2,
LTB4R2, AXL, AR, CCR2, HSPA5, HIC1, TCF7, AIM2, TNFRSF11A, SCN5A, SMPD1, CD96, NOTCH4, RUNX1, SATB1, CD163, RYR2, CCNA1, TNFSF8, FKRP, S1PR2, MIR1-1, RPS6KA5, IL4, TFAM,
FMR1, FKBP4, PTGER3, MEG3, SOST, SMAD3, TNFSF18, FLG, MAPK3, CXCR6, PDCD1, XPA, CLCN1, PSIP1, NOS1, TMPRSS2, FAS, SPARC, MIR133B, RNASET2, MST1R, MIR519D, SIAH1, KRT14, EGR2,
HCRT, BMI1, DDC, STAT3, CXCR4, PAX6, TAC1, CARD11, CD209, TNNC1, SRSF2, PTGS1, GNB3, APLP2, FGF23, PCMT1, MIR199A1, CAT, SET, SMURF2, MLH1, AOC3, ATP6AP2, IL23A, ST7,
CENPU, TNFSF13, HDAC6, XDH, RPS6KA4, TNFSF10, SPRY2, CUL3, NKX2-5, CDH13, TNF, PRPH2, CD40LG, SCNN1G, VIP, DICER1, SETX, DRD2, IDO1, REL, KCTD11, SMAD2, CST3, HPS5, CAPN10,
ITGAV, IL10RA, COL12A1, IL12RB2, CSNK1D, TNNT2, IGFBP1, CHRM2, KLRB1, CD68, BCHE, GLA, BDKRB1, MIR375, ZNF407, PRUNE2, IRGM, DR1, HSD17B10, HOXD11, C5, PSEN1, HTRA1, MAOA, ICAM3,
LAMB3, MCM2, LRRTM3, ADORA3, SLIT2, IL18BP, PHB1, RAD51, FCGR3B, PIK3CD, NME1, ARRB1, CCR6, HSP90AA1, TYMP, LEP, ETS2, TGFBR1, CLEC16A, CTRC, WNK4, MT-TQ, BAP1, MIR342, PRRT2,
CBX1, CCL23, MIR199A2, SLC6A2, MUC4, BMF, CD1D, SCN9A, CD4, GABARAP, DKK1, SMAD5, MT-ATP8, MAPK1, CAMK2G, CCNE1, TFPI, HSP90B1, EREG, FGFR4, ID4, APOH, FANCE, AMHR2, HTR1A,
CHST11, MIR223, NAMPT, NDUFA1, FHL2, SFN, COL8A2, SSTR5, NUDT11, GNL3, HLA-C, CBX7, DDX5, RHOA, SMARCA2, ZEB2, KRT17, ABCB11, CCL18, HGF, TCF4, LPAR3, IFNG, XIAP, HCK,
EIF4EBP1, CDX1, CYP4V2, ATXN8, TNFRSF1A, TGFBI, TPM1, ICAM1, SYN1, TFF3, GCM2, SOX2, LTA, MIR100, TNFRSF6B, IRF5, SRC, NUP98, RIN2, RUNX1T1, SCARB2, YWHAQ, ATP1A2, NANOG, RAB7A,
GDF5, DNAJB1, APOA1, MYD88, BMP15, MAFB, CD46, CYP27A1, CDK4, ZNF268, NTRK3, GAK, BMP2, IL32, ZKSCAN3, EPHA3, IFIT3, GCLC, PRKCQ, SLC26A4, ESM1, ADIPOQ, WIF1, PIN1, TPP1,
BICD1, LRG1, TPH1, YY1, CHMP2B, IL17RC, CASP7, IRF8, ABCA3, FOXP1, HSPD1, GABRA2, NPHS2, LITAF, NEFM, AGTR1, CXCL11, MT-TA, MIR31, PLA2R1, AHR, MTDH, MIR218-1, PKD2, BECN1,
TPO, MIR219A2, PDE4D, DNMT3A, BLOC1S1, CR2, BCL6, ROBO1, PIK3CG, PGR, HIF1AN, PAX8, IFNGR1, FCGR1A, ANP32A, CXCR2, MMP9, IKBKB, CCR9, UMOD, GRAP, CLEC12A, ERBB3, BMPR2, AKAP5,
CYBA, HSPG2, PPP2R1B, APOE, VAV2, CAV1, ABCA4, KNG1, DOK7, PLAGL1, EEF2K, EBF1, GABRA6, IL18, CAPN1, MST1, CRIPTO, DIO3, SPINT2, TNFSF13B, CD83, UPK3A, TLR2, PRKN, GATA5,
CYP2E1, SNW1, EPHA2, MIR103B2, IGFBP3, ERCC2, IGF1R, ROCK1, MT-TT, TFRC, KRAS, GRIN2B, BCL2L14, CXCL12, MYBPC3, CNNM2, CDX4, LGALS3, ABCG5, LGI1, MSH2, PRDM2, MECP2, RBP4, POLG,
ANG, RPS14, MUC3A, ADIPOR1, CTSS, PRL, VEGFC, IPO13, HNMT, CYP21A2, GUCY2F, NUB1, IL17F, IFNB1, CEP41, CSF1R, QPCT, LOXL1, HLA-DRB1, GRIA4, BCL3, ZBTB33, BAK1, CFB, CCN1,
COL1A1, FANCC, IQGAP3, RBPJ, TCF3, TSHR, ZG16B, HMOX1, KLHL14, PINK1, FGFR1, SNRNP70, LCE3B, ANGPTL2, PRDM5, PDGFD, DLK1, CIC, CMKLR1, ADRB2, ABCC4, CPB2, TERF2, SNX1, UNC119,
DUSP1, ASXL1, LPA, PPARA, SCLT1, ATXN8OS, NCR2, PCSK1, APC, TRPS1, PAX3, HSD17B2, LTB, FN1, CHD8, MIR1-2, KRT85, EWSR1, GAPDH, CD36, DAOA-AS1, RNF2, CRLF2, MUC5B, MMP14,
PPP1R1B, S100B, NR4A2, NOD2, SCNN1B, LASP1, PRDM16, TRO, FLI1, PLA2G7, UBQLN2, JAK2, KIR2DL4, PPIB, S1PR3, L1CAM, CTSK, INS, C1QA, RGCC, LCK, MIR210, BAD, PTPN6, BDNF,
MMP3, KLC1, IFNAR2, CHD5, FOXO3, S100A12, PFN1, EPB41, FASLG, PF4, ENO1, SDC1, WDR36, PLCL1, MUC8, OCIAD2, SWAP70, PDCD5, ELOVL4, CCR7, MSI1, CYBB, MID1, PYY, SEPTIN4,
C9, SLC1A3, CCK, MIR144, MIR128-2, FRZB, NOL11, IFNL1, SIRT6, CSK, LILRB1, USP6, SIX3, COL8A1, ACE2, HPSE2, GRIA3, CD80, CXCL17, TIMP4, JUN, MMP13, GLI3, C3AR1, HTR7,
SP3, ATXN1, RACK1, SEPTIN11, CLN3, THPO, LDOC1, SLCO1A2, SLC6A3, ITGB3, SCN4B, NTN1, GRIK3, ANO3, MGMT, AKT1, AQP1, BCL2L1, OGG1, LAMP2, RAB27A, TCHH, NFKB2, ATL1, FOXP3,
CCL3, C7, ANKRD26, SLC12A2, SYNJ1, LGR5, PLD2, FGF21, OXT, TLR4, MUC2, MT-ATP6, AGER, IL20, DIO2, TBX5, ATP2A2, AKT2, KIR2DS3, CASP8, USP15, IRF4, KLF6, HAVCR2, HAMP,
FAM3B, ALDH5A1, ZFPM1, ALOX5, F2, CFD, TNFRSF9, TEK, FSTL3, SLC25A4, GRM5, PTPRO, POMC, DUX4L1, HNF1A, ACAD9, SORD, HTRA2, NEWENTRY, PLA2G6, IGFBP7, HSPA9, TUBB4A, MMP11, IL7,
ATP1A1, NFATC2, HLA-B, SETBP1, BIRC5, HMGA1, TBC1D32, PPARGC1B, CYP2F1, TNFAIP8, CYP11B1, MEN1, MYCN, STAT5B, ATM, TRPM7, SCGB1A1, GBA1, TGFA, TWNK, THBD, COL25A1, GAS6, RPS6KB1, IL1RAPL2,
PSTPIP1, LOXHD1, KIF1C, IL16, IFNA1, COMMD1, RAC2, ADARB1, ZAP70, FCN3, NPY, SERPINF1, SH2D4A, WASL, FAM167A, H6PD, VHL, TMSB10, ANXA5, KIR2DS5, MYH14, GNE, MICB, ANGPT2, CLDN3,
MLC1, TLE1, PGM1, GJB3, PAEP, PDCD2, FBN3, STAT6, MAD2L1, MIR30B, NPBWR1, BACE2, ENPP2, YWHAB, TIE1, ETS1, MIR503, PPID, ZBTB7B, PARVB, SCGB3A2, IL13, MSTN, PLK1, FAM161A,
CNTN4, ADAMTS1, CASP10, ROBO2, ERBB2, PTHLH, PARK7, FIP1L1, STAT4, CCL21, TNIP1, PEBP1, DSG4, IL11, DPP8, HAP1, BCL10, VIM, SLC30A8, LY96, C4A, KLF4, ATP1A3, PRKCH, LIPG,
TREM2, PIM1, HLA-DMA, GPX3, ALDH2, MIR1258, JAK1, MAP1LC3B, DRD4, PRPH, SERPINH1, ESRRA, TNFRSF1B, NPAT, TLR5, DEAF1, IGFBPL1, STX1A, IL12B, HCRTR2, NLGN4X, LAMC1, NCSTN, SELL, FLNA,
P2RY8, PSME3, LIPI, GRIK1, CFTR, TNFRSF10B, MIR200A, CSF1, IL22RA1, MIR10A, FCRL3, CARD8, ITGB1, DCDC2, CCL1, CERKL, NTF4, PREP, CLEC7A, ABCA2, PCSK9, CHRNA3, ID1, ESRRG, IKBKE,
SIRT1, PLEKHG4, RAP1GAP, PLAU, EVC2, DIRAS3, HNRNPH1, GSTM1, FANCD2, MUC3B, PRKCI, IRAK3, MIR224, EPM2A, NDUFA13, DDIT3, PDCD4, HOXA10, IL6ST, HPS6, THBS2, POU1F1, CAVIN3, SYN2, MUC16,
MET, UGT1A1, TIMP3, PRCD, OCLN, CA2, CDC25C, DAPK1, ANXA2, RHO, APOM, BIRC3, MIRLET7B, DNMT1, XRCC4, ADCYAP1, DNA2, IL7R, CLRN1, C19orf33, LPAR4, CPT1A, PKHD1, CDX2, SPTAN1,
CA1, GPR35, CRK, FOXP4, PRAC1, BTRC, DEFB4A, NLGN1, VKORC1, TLE3, IRS1, RPS3A, PLA2G10, SLC2A1, PNPLA3, CHEK2, EBI3, TRPV1, MAMLD1, UTS2R, EPB41L3, DHH, CNTN1, CYP11A1, HSF2,
LPAR6, PLA2G4A, CTLA4, RAB34, ENG, BBC3, JUNB, KIR2DL5B, OPTN, MIR181A1, DDIT4, ACADVL, NEUROG3, ST2, MAPT, CRABP1, ELK3, DUSP22, IL2RA, CCN2, DEFB1, KLKB1, TNFRSF18, ADAM33, TICAM1,
MICA, HLX, JAM3, FABP7, BUB1B, TGFB2, SREBF1, DSG3, SQSTM1, LMNB1, SIRPA, ERCC4, SDHB, PITX3, TBXT, INSR, MBP, BEST1, TRAF1, MIR34C, PBX1, IL10, PGA5, CYP19A1, DPP9,
CAMP, NTRK2, PRKACA, TAP2, NHERF1, CCNG1, TPSAB1, MAF, IL37, FADD, KISS1, LIN28B, CNTF, ACE, BRSK2, PLA2G2A, SULT1A1, HNF4A, ECRG4, KDR, CNR1, PTPN11, LPIN1, TRPV4, ZNF467,
DBH, SERPINE1, CCND2, ZDHHC17, PGF, SCN3B, JAK3, FAAH, FIG4, IL1A, IL23R, HOXB7, NEDD4L, ADAM10, ITGA5, L3MBTL1, YTHDC1, ICOSLG, BCR, CTH, PHLPP2, MTOR, PRKCE, RPS6KB2, UBD,
C1QBP, DYRK1A, UQCRC2, F12, HJV, SIGLEC8, LRIG3, CPAP, IL4R, PMP22, ADAR, HP, TFAP2B, CTBP1, TNFRSF14, DRD3, DAG1, WFS1, JAG2, H3-3A, DEFB104A, SLC39A8, DAO, GC, HRAS,
REEP5, CALCR, KCNH7, EFEMP2, FBLIM1, ITGA2, VDR, SLC4A2, ABCA1, COG6, EYA1, CSTA, HBEGF, XBP1, CYP26B1, MLLT3, ZEB1, SFRP1, SOD2, COL9A1, SOX9, CD5, TERT, F11, CD226,
ZBTB16, STK3, SELP, SLC27A6, CXCL14, ATXN3, TH, FUS, EIF3A, NTRK1, BGLAP, MUC1, CCL11, RCBTB1, RET, RUNX2, COPA, PHEX, MAPK8, KCNN4, BCOR, CYP17A1, NAGLU, PTX3, PDGFRB,
SRGN, NLRP2, CXCL1, THG1L, FCER1A, MBL2, RETREG1, NRAS, VAPB, MIR146A, PADI2, ITPR1, GALNT3, ACSF3, APOL1, MTHFR, HSPA4, TSPY1, ISG15, WNT5A, FADS2, ERG, LAMA2, ALDH3A2, PHLDA2,
STK4, ATG5, FAM124B, UTS2B, BTG4, SAMD9, IRF1, MTNR1B, CMIP, RASGRF1, CYP1A1, IL2, IL31, CYP1B1, KLK6, PLA2G4C, PTPN23, CCL3L1, RETN, SIAE, MIR328, MIR142, CFI, CD200R1, PIK3CA,
STAT5A, PRNP, LMX1B, LPL, FREM1, FBLN5, PLAT, ATF4, SH2D1A, CYP27B1, TP73, KIR3DL1, CCR8, ENDOG, TMEM231, DDX59, MEF2A, TLR7, SHH, SLC22A4, TRAF2, NFE2L2, NFKBIA, TMC6, CD1A,
FLT3, SEL1L, ADRB3, DLX4, ABCA13, DEK, H1-2, NCOR2, CD40, IL9R, ROCK2, SPP1, LCN2, MIR150, GRPR, TMPRSS3, ALK, PIK3R1, PTPN1, SMN1, GJB2, AGT, CTSG, SLC1A4, NCOR1,
CYB5R4, SRY, PPM1D, OGT, MDM2, PTENP1, EFNA4, DCANP1, CTCFL, SMARCE1, UBAP1, FANCB, PTEN, TRAF4, CD70, SKP2, MIR145, LAMA5, PPP1R13L, ING4, MYOM1, TP53INP1, KMT2A, CRHR2, NT5E,
HPSE, APBA1, F3, ROBO4, MYBPH, GDNF, RIGI, HES6, YWHAE, MYB, TBX21, HSD11B2, STX17, CXCR5, SYNGR1, RBP2, ARNT, TDRD3, COL6A5, PLEC, MED12, PTPA, GREM1, PARK12, PTGDS,
PRKCA, EHD2, MIR182, CSTB, MMP8, RCAN1, S100A8, AHSG, PTP4A3, UBE2Q1, SAV1, GLS, FRMD7, MASP2, IRF3, SUCNR1, CASP5, CKS1B, GRIN3A, ITGB5, PADI4, ASB10, RELA, SLC4A1, MIR125B1,
MIR125B2, TLR9, DPP4, TNFRSF19, HLA-G, CCN3, ELANE, CNTNAP2, NF1, CCL2, GATA4, EGF, SERPINA1, OTOF, CCL17, SMC1A, HOXA1, IGFBP5, MIR196A2, MT3, FGFR2, TMEM70, MIR506, DNASE2, TMPO,
SMARCA4, SDR16C5, LOX, JAG1, CTSD, SPDYA, ZFPM2, PAWR, MECOM, IHH, ADM, ANPEP, MIR148B, NECTIN1
